transcription by RNA polymerase I
Dictyostelium discoideum, Gene Ontology annotations

The synthesis of RNA from a DNA template by RNA polymerase I (RNAP I), originating at an RNAP I promoter.

Identifier: GO:0006360
Synonyms: transcription from Pol I promoter; transcription from RNA polymerase I promoter
Parent terms: is a DNA-templated transcription
Child terms with annotated genes: transcription initiation at RNA polymerase I promoter (3); transcription elongation by RNA polymerase I (5); termination of RNA polymerase I transcription (1); nucleolar large rRNA transcription by RNA polymerase I (2)
Aspect: biological process
Evidence codes: IBA biological aspect of ancestor; IEA electronic annotation; ISS sequence or structural similarity

Genes annotated directly (6):
- DDB_G0276189 (hypothetical protein): involved in, IEA
- DDB_G0272460 (hypothetical protein): involved in, IBA
- DDB_G0274953 (hypothetical protein): involved in, IEA
- rpb6 (RNA polymerase I core subunit): involved in, IBA
- rpb10 (RNA polymerase I core subunit): acts upstream of or within, ISS | involved in, IBA
- DDB_G0289587 (hypothetical protein): involved in, IEA

Genes annotated directly: acts upstream of or within, ISS (11):
rpa43, rpa12, rpa2, rpb12, rpb8, rpc19, rpc2, rpa5, rpa49, rpb5, rpa1
